Organism: Homo sapiens
Source: Enrichr library Orphanet Augmented 2021
Set type: genes associated with a disease
Resource: http://www.orphadata.org/

Genes (101):
- ACAP2 (ArfGAP with coiled-coil, ankyrin repeat and PH domains 2)
- ACER3 (alkaline ceramidase 3)
- ADAM10 (ADAM metallopeptidase domain 10)
- ADAM9 (ADAM metallopeptidase domain 9)
- ARL8B (ARF like GTPase 8B)
- ASAP1 (ArfGAP with SH3 domain, ankyrin repeat and PH domain 1)
- ATL3 (atlastin GTPase 3)
- ATP6AP2 (ATPase H+ transporting accessory protein 2)
- ATP6V1A (ATPase H+ transporting V1 subunit A)
- ATP6V1C1 (ATPase H+ transporting V1 subunit C1)
- BCAP29 (B cell receptor associated protein 29)
- BLOC1S6 (biogenesis of lysosomal organelles complex 1 subunit 6)
- BLZF1 (basic leucine zipper nuclear factor 1)
- BROX (BRO1 domain and CAAX motif containing)
- CACUL1 (CDK2 associated cullin domain 1)
- CAPZA2 (capping actin protein of muscle Z-line subunit alpha 2)
- CCSAP (centriole, cilia and spindle associated protein)
- DCUN1D1 (defective in cullin neddylation 1 domain containing 1)
- DMXL2 (Dmx like 2)
- DOCK5 (dedicator of cytokinesis 5)
- DPP8 (dipeptidyl peptidase 8)
- EVI5 (ecotropic viral integration site 5)
- FAM151B (family with sequence similarity 151 member B)
- FAM91A1 (family with sequence similarity 91 member A1)
- FAR1 (fatty acyl-CoA reductase 1)
- FCHO2 (FCH and mu domain containing endocytic adaptor 2)
- FEZ2 (fasciculation and elongation protein zeta 2)
- GDAP2 (ganglioside induced differentiation associated protein 2)
- GMFB (glia maturation factor beta)
- GNB4 (G protein subunit beta 4)
- HEATR5A (HEAT repeat containing 5A)
- HOOK3 (hook microtubule tethering protein 3)
- INIP (INTS3 and NABP interacting protein)
- KATNBL1 (katanin regulatory subunit B1 like 1)
- LAMP2 (lysosome associated membrane protein 2)
- LEPROT (leptin receptor overlapping transcript)
- LHFPL2 (LHFPL tetraspan subfamily member 2)
- LIMS1 (LIM zinc finger domain containing 1)
- LIN7C (lin-7 cell polarity scaffold C)
- LPCAT2 (lysophosphatidylcholine acyltransferase 2)
- LRRC57 (leucine rich repeat containing 57)
- LRRC58 (leucine rich repeat containing 58)
- MCTP1 (multiple C2 and transmembrane domain containing 1)
- MIGA1 (mitoguardin 1)
- MINDY2 (MINDY lysine 48 deubiquitinase 2)
- MOSPD2 (motile sperm domain containing 2)
- MTPN (myotrophin)
- NAPG (NSF attachment protein gamma)
- OGFRL1 (opioid growth factor receptor like 1)
- OSBPL8 (oxysterol binding protein like 8)
- OSTM1 (osteoclastogenesis associated transmembrane protein 1)
- PAFAH1B2 (platelet activating factor acetylhydrolase 1b catalytic subunit 2)
- PGGT1B (protein geranylgeranyltransferase type I subunit beta)
- PHF20L1 (PHD finger protein 20 like 1)
- PLEKHB2 (pleckstrin homology domain containing B2)
- POC1B (POC1 centriolar protein B)
- POLK (DNA polymerase kappa)
- PPIP5K2 (diphosphoinositol pentakisphosphate kinase 2)
- PSEN1 (presenilin 1)
- PTPN12 (protein tyrosine phosphatase non-receptor type 12)
- RAB21 (RAB21, member RAS oncogene family)
- RAB22A (RAB22A, member RAS oncogene family)
- RAB6A (RAB6A, member RAS oncogene family)
- REEP3 (receptor accessory protein 3)
- RNF13 (ring finger protein 13)
- RO60 (Ro60, Y RNA binding protein)
- RP2 (RP2 activator of ARL3 GTPase)
- SAMD8 (sterile alpha motif domain containing 8)
- SCYL2 (SCY1 like pseudokinase 2)
- SFT2D2 (SFT2 domain containing 2)
- SGK3 (serum/glucocorticoid regulated kinase family member 3)
- SLC30A7 (solute carrier family 30 member 7)
- SLC35A5 (solute carrier family 35 member A5)
- SLC38A6 (solute carrier family 38 member 6)
- SLC44A1 (solute carrier family 44 member 1)
- SNX13 (sorting nexin 13)
- SNX14 (sorting nexin 14)
- SPTLC2 (serine palmitoyltransferase long chain base subunit 2)
- SRGAP2B (SLIT-ROBO Rho GTPase activating protein 2B)
- STAM2 (signal transducing adaptor molecule 2)
- STX7 (syntaxin 7)
- STXBP3 (syntaxin binding protein 3)
- TAOK1 (TAO kinase 1)
- TBC1D12 (TBC1 domain family member 12)
- TMED5 (transmembrane p24 trafficking protein 5)
- TMEM144 (transmembrane protein 144)
- TMEM165 (transmembrane protein 165)
- TMEM167A (transmembrane protein 167A)
- TMEM192 (transmembrane protein 192)
- TMEM33 (transmembrane protein 33)
- TMOD3 (tropomodulin 3)
- TOR1AIP2 (torsin 1A interacting protein 2)
- UBE2W (ubiquitin conjugating enzyme E2 W)
- UEVLD (UEV and lactate/malate dehyrogenase domains)
- USP33 (ubiquitin specific peptidase 33)
- USP8 (ubiquitin specific peptidase 8)
- VPS41 (VPS41 subunit of HOPS complex)
- WASHC4 (WASH complex subunit 4)
- YIPF6 (Yip1 domain family member 6)
- ZDHHC20 (zDHHC palmitoyltransferase 20)
- ZFYVE16 (zinc finger FYVE-type containing 16)

Gene set: Alkaline ceramidase 3 deficiency ORPHA:502444
